Transcription factor: FOXS1 (forkhead box S1)
Species: Homo sapiens
Database: ChEA3 tissue library, skin
Content: genes co-expressed with the factor in samples of this tissue

Co-expressed genes (300):
ACTG2, CNN1, COL4A1, COL4A2, ACAN, CHSY3, ITGA11, SDC2, ZNF469, TAGLN, TGFB2, CCN2, PPP1R14A, SPARC, POSTN, EDIL3, ADAM19, ACTA2, INHBA, DACT1, ADAMTS7P1, COL5A3, NTN4, COL5A1, BMP1,
MYL4, ANKRD1, RGS4, IL17B, FOXC2, NPPB, MYOCD, JPH2, ADAMTS12, STK38L, IGFBP7, BGN, FERMT2, PLOD1, MAB21L2, PAPPA, COL5A2, LDHAP7, OLFM2, KCTD20, AFAP1, SERPINH1, STK32B, LMOD1, LOXL2,
NOTCH3, CSRP1, BARX1, COL11A1, ADAMTS7, DYSF, LDHAP3, ITGA8, PDLIM7, COL8A1, TGFB1, TNFRSF10D, PRSS35, PXDN, ADAMTS10, MEX3B, DRP2, FN1, MICAL2, MYL9, TPM1, SEPTIN5, GALNT10, LASP1, CALD1,
CXXC5, FSCN2, CREB3L1, ETV3L, FKBP10, POFUT2, RUSC2, MYMK, HEYL, GATA6, HSPG2, MCAM, ITIH3, DAPK3, PLEKHG2, ANXA6, SYNPO, RCAN1, SPOCD1, CCDC190, P3H1, COL25A1, LIMS2, ITGB1BP2, CRYAB,
FBN1, HCN2, LTBP1, VCAN, TEAD3, HAPLN1, PXDC1, ADAMTS2, EMILIN2, MLLT11, P4HA1, KCNG1, FSTL3, LGMN, DAAM2, MXRA7, EN1, LOXL1, COL1A1, TGFB1I1, LRRC32, LRRC17, C11orf24, PYCR1, ITGA5,
STC2, EDNRA, NCOR2, TNS1, PLXND1, FGFRL1, TPM2, FAM219A, VASP, SERPINE1, ACTN1, NACC2, GDF6, MAGED4B, NHERF2, DMPK, SORBS2, CCDC80, TGFBI, MMP23A, LDB3, NXPH4, DOK1, PPP1R18, FBN2,
SPEG, ENC1, FSTL1, PLEKHO1, SHISA3, ADCY6, RCN3, ITGA7, PLXNA3, VCL, NREP, FHL3, CTIF, CDH11, LOX, COXFA4L2, OLFML2B, TSPAN18, EMILIN1, SYDE1, GNAI2, EFHD1, AP000936.1, DLGAP4, VCAM1,
NRK, MAGED2, KRT8P18, ELN, ZYX, LCN1, ABL1, HTR1B, ITGAV, PRSS23, TAFA5, FOXL1, E2F6P2, UBE2SP1, CTD-2311B13.10, HEPH, MAP3K7CL, GLIPR1, MAP1LC3A, COL6A1, ITM2C, MAFK, ARFGAP1, NID2, EPHA5,
TMEM151A, COL1A2, TBC1D2B, TAGLN2, CACNG1, SCARF2, DAP, PFKP, RRBP1, CDH8, SLC39A7, CHPF, ST6GAL2, NAV1, TMEM59L, FBLIM1, PPP1R14BP3, PTPRN, RP11-359E7.3, NUAK1, PTK7, NPAS4, MAGED1, AVEN, MN1,
PALLD, CDH13, ADGRA2, CHPF2, ST3GAL1, SLC22A17, KIAA1755, ACHE, ALDH1B1, ZNF853, PCDHA12, SLC39A13, RCN1P2, DLG4, ELFN1, NPR3, PRR5L, DVL3, PLPPR2, GNA12, CDH2, GALNT2, SYNDIG1, BCAR1, STAT4,
WDR1, AC093724.2, GLIPR2, SLC7A2, BRSK1, PARVA, PICALM, C11orf96, BIN1, DBN1, AMIGO2, CNN3, MYH9, KCTD5, PPP2R5B, RTL8C, ADAM12, PDGFRB, CALY, LRP5, ICAM1, PACS1, IER3, CDC42EP1, LAMC1,
PALM2AKAP2, SERPINH1P1, POLR3D, AL034550.1, PPP1R12C, TLN1, NCKAP5L, ANKRD52, PEAR1, RFTN1, FLNA, SCYL1, HAPLN3, ARHGAP42P3, AP2A1, RAB23, ATOSB, MEF2D, QSOX1, GDI1, LIF, MFAP5, RP11-159J3.1, DPYSL4, BTN2A1
